Compounds and their targets, Probes & Drugs
Organism: Homo sapiens
Each line gives the genes, then the name.

HRH3 (biochemical pActivity 8.19); SLC6A4 (biochemical pActivity 7.52) -> PD093364
HRH3 (biochemical pActivity 8.2) -> PD242260
HRH3 (biochemical pActivity 8.2) -> PD242261
HRH3 (biochemical pActivity 8.22) -> PD179983
HRH3 (biochemical pActivity 8.25) -> PD242072
HRH3 (biochemical pActivity 8.26) -> PD241967
HRH3 (biochemical pActivity 8.28) -> GT-2331 (enantiomer)
HRH3 (biochemical pActivity 8.3) -> PD241661
HRH3 (biochemical pActivity 8.3) -> PD242125
HRH3 (biochemical pActivity 8.32); KCNH2 (biochemical pActivity 5.0) -> PD241846
HRH3 (biochemical pActivity 8.34); CYP3A4 (biochemical pActivity 5.12) -> PD243168
HRH3 (biochemical pActivity 8.36) -> PD241732
HRH3 (biochemical pActivity 8.4) -> PD241641
HRH3 (biochemical pActivity 8.4); CYP3A4 (biochemical pActivity 5.02) -> PD242864
HRH3 (biochemical pActivity 8.41; cellular pActivity 8.96) -> MK-3134
HRH3 (biochemical pActivity 8.42); SLC6A4 (biochemical pActivity 8.19) -> PD093010
HRH3 (biochemical pActivity 8.43) -> PD181832
HRH3 (biochemical pActivity 8.44) -> PD180236
HRH3 (biochemical pActivity 8.46) -> PD181833
HRH3 (biochemical pActivity 8.48); SLC6A4 (biochemical pActivity 8.4) -> PD093054
HRH3 (biochemical pActivity 8.48; cellular pActivity 9.68); CHRM1 (biochemical pActivity 7.96); ADRA2C (cellular pActivity 7.11) -> PD086013
HRH3 (biochemical pActivity 8.51; cellular pActivity 9.22) -> Piperazine carbamate/urea derivative 3
HRH3 (biochemical pActivity 8.52) -> PD181538
HRH3 (biochemical pActivity 8.52) -> PD241657
HRH3 (biochemical pActivity 8.52); CYP2D6 (biochemical pActivity 5.85) -> PD243231
HRH3 (biochemical pActivity 8.52; cellular pActivity 9.1) -> PD241723
HRH3 (biochemical pActivity 8.54) -> PD180243
HRH3 (biochemical pActivity 8.54) -> PD181816
HRH3 (biochemical pActivity 8.64) -> PD181994
HRH3 (biochemical pActivity 8.65) -> PD181533
HRH3 (biochemical pActivity 8.66) -> PD241910
HRH3 (biochemical pActivity 8.68); HRH4 (biochemical pActivity 6.6) -> alpha-methylhistamine
HRH3 (biochemical pActivity 8.68; cellular pActivity 9.0) -> PD093308
HRH3 (biochemical pActivity 8.69); SLC6A4 (biochemical pActivity 7.62) -> PD092670
HRH3 (biochemical pActivity 8.7) -> PD128545
HRH3 (biochemical pActivity 8.72); CYP2D6 (biochemical pActivity 7.0) -> PD241695
HRH3 (biochemical pActivity 8.74); KCNH2 (biochemical pActivity 6.72) -> PD242265
HRH3 (biochemical pActivity 8.74; cellular pActivity 9.4) -> Piperazine carbamate/urea derivative 4
HRH3 (biochemical pActivity 8.77); HRH1 (biochemical pActivity 6.54); CYP2D6 (biochemical pActivity 7.4) -> PD241745
HRH3 (biochemical pActivity 8.77); SLC6A4 (biochemical pActivity 8.4) -> PD093036
